# KBTBD11

Organism: Homo sapiens
Source: miEAA, miRTarBase mature

microRNAs (20):
hsa-miR-1202 hsa-miR-128-3p hsa-miR-138-2-3p hsa-miR-192-5p hsa-miR-193b-3p hsa-miR-215-5p hsa-miR-216a-3p hsa-miR-3194-5p hsa-miR-3681-3p hsa-miR-3972 hsa-miR-4700-3p hsa-miR-4722-3p hsa-miR-5008-3p hsa-miR-6727-3p hsa-miR-6733-3p hsa-miR-6737-3p hsa-miR-6747-3p hsa-miR-6889-3p hsa-miR-7151-3p hsa-miR-7157-3p
